PMC3163738__F3
Homo sapiens, Harmonizome dataset PFOCR Pathway Figure Associations 2023

IFNA (type-I IFN) and IFN-λ (type-III IFN) signal through distinct receptor complexes, but activate the same intracellular signaling pathway (Pathway Figure Optical Character Recognition, )

Study: PMC3163738
Link: https://pfocr.wikipathways.org/figures/PMC3163738__F3.html
Set type: pathway

Genes (10):
IFNE, MX1, STAT1, IRF7, STAT2, JAK1, TYK2, IFNAR1, IFNK, IRF9
